Sudan ebolavirus - Uganda (2000): curated Gene Ontology annotations
Source: UniProt-GOA
Evidence codes: IPI physical interaction; ISS sequence or structural similarity

extracellular region (cellular component, GO:0005576)
- GP (Envelope glycoprotein): located in, ISS
- SGP (Pre-small/secreted glycoprotein): located in, ISS

host cell cytoplasm (cellular component, GO:0030430)
- NP (Nucleoprotein): located in, ISS
- VP30 (Transcriptional activator VP30): located in, ISS

host cell endomembrane system (cellular component, GO:0033645)
- VP40 (Matrix protein VP40): located in, ISS

host cell late endosome membrane (cellular component, GO:0044185)
- VP40: located in, ISS

host cell plasma membrane (cellular component, GO:0020002)
- GP: located in, ISS
- VP40: located in, ISS

virion membrane (cellular component, GO:0055036)
- GP: located in, ISS
- VP40: located in, ISS

GTPase activity (molecular function, GO:0003924)
- L (RNA-directed RNA polymerase L): enables, ISS

protein binding (molecular function, GO:0005515)
- VP40: enables, IPI with UniProtKB:P46934 PMID:37100772; enables, IPI with UniProtKB:Q96J02 PMID:37100772

negative stranded viral RNA replication (biological process, GO:0039689)
- L: involved in, ISS

negative stranded viral RNA transcription (biological process, GO:0039697)
- L: involved in, ISS
